# Transmembrane protein: seven transmembrane receptor: srb

Organism: Caenorhabditis elegans
Source: WormCat

Genes (15):
- srb-19 (G_PROTEIN_RECEP_F1_2 domain-containing protein)
- srb-18 (Serpentine receptor class beta-18)
- srb-11 (Serpentine receptor class beta-11)
- srb-13 (Serpentine receptor class beta-13)
- srb-3 (Serpentine receptor class beta-3)
- srb-2 (pseudo)
- srb-7 (pseudo)
- srb-17 (Serpentine receptor class beta-17)
- srb-1 (Serpentine receptor class beta-1)
- srb-8 (pseudo)
- srb-12 (Serpentine receptor class beta-12)
- srb-6 (Serpentine receptor class beta-6)
- srb-5 (Serpentine receptor class beta-5)
- srb-16 (Serpentine receptor class beta-16)
- srb-15 (Serpentine receptor class beta-15)
